Organism: Homo sapiens
Source: MSigDB 2026.2.Hs, GO biological process

Members (28):
SCNN1B, SERPINF1, GPR31, KCNK4, GPR4, GPR65, KCNK1, PKD2L1, RAB11FIP5, SCNN1D, SCNN1G, SST, SCNN1A, GPR151, CTSS, LGMN, RAB11B, GNAQ, SLC9A1, TRPV1, GPR68, CHP1, GNAS, KCNK9, ASIC2,
PKD1L3, KCNK3, KCNK15

Gene set: GOBP_RESPONSE_TO_ACIDIC_PH
response to acidic pH
Exact source: GO:0010447
